microRNA set: regulation of protein ubiquitination
Species: Homo sapiens
Database: miEAA, miRPathDB GO Biological process mature

microRNAs (24):
- hsa-miR-125a-5p
- hsa-miR-146a-5p
- hsa-miR-15b-5p
- hsa-miR-16-5p
- hsa-miR-17-3p
- hsa-miR-181a-5p
- hsa-miR-181b-5p
- hsa-miR-182-5p
- hsa-miR-185-3p
- hsa-miR-193b-3p
- hsa-miR-200b-3p
- hsa-miR-200c-3p
- hsa-miR-200c-5p
- hsa-miR-203a-3p
- hsa-miR-21-5p
- hsa-miR-22-3p
- hsa-miR-29a-3p
- hsa-miR-34a-5p
- hsa-miR-378a-3p
- hsa-miR-4791
- hsa-miR-484
- hsa-miR-541-5p
- hsa-miR-605-3p
- hsa-miR-92a-1-5p
